Set: GOBP_RESPONSE_TO_ERYTHROPOIETIN
Species: Mus musculus
Database: MSigDB 2026.2.Mm, GO biological process
Description: response to erythropoietin
Exact source: GO:0036017

Members (9):
- Creb1 (cAMP responsive element binding protein 1)
- Cul5 (cullin 5)
- Epo (erythropoietin)
- Epor (erythropoietin receptor)
- Jak2 (Janus kinase 2)
- Kit (Kit proto-oncogene receptor tyrosine kinase)
- Rnf7 (ring finger protein 7)
- Socs2 (suppressor of cytokine signaling 2)
- Stat5b (signal transducer and activator of transcription 5B)
